Organism: Mus musculus
Source: MSigDB 2026.2.Mm, Mammalian Phenotype Ontology

Members (7):
Adm, Calcrl, Cbs, Hcst, Il15, Il2rg, Tyrobp

Gene set: MP_DECREASED_UTERINE_NK_CELL_NUMBER
reduced cell number of a natural killer cell subset that is found in the decidual of the uterus, is CD56-high, Galectin-1-positive and CD16-negative, and is the most abundant immune cell type in the decidual during the first trimester of pregnancy
Exact source: MP:0008876
